abnormal chloride level
Mus musculus (genes given as human orthologs), Harmonizome dataset MPO Gene-Phenotype Associations

any change in the amount of chloride, the major extracellular anion in mammals; it plays roles in tissue fluid homeostasis and also helps maintain proper blood volume, blood pressure, and body fluid pH (Mammalian Phenotype Ontology, MP_0012007)

Link: http://www.informatics.jax.org/searches/Phat.cgi?id=MP:0012007
Set type: phenotype
Association: gene-phenotype associations from phenotyping studies of knockout mice
Measurement: association by various assays depending on phenotype

Genes (61):
- CLDN4 (claudin 4)
- GIMAP6 (GTPase, IMAP family member 6)
- ADAMTS1 (ADAM metallopeptidase with thrombospondin type 1 motif 1)
- STK39 (serine/threonine kinase 39)
- ALDH16A1 (aldehyde dehydrogenase 16 family member A1)
- MC2R (melanocortin 2 receptor)
- SPP1 (secreted phosphoprotein 1)
- GAR1 (GAR1 ribonucleoprotein)
- MYSM1 (Myb like, SWIRM and MPN domains 1)
- LOC102723475 (potassium voltage-gated channel subfamily E regulatory subunit 1B)
- WNK4 (WNK lysine deficient protein kinase 4)
- GHR (growth hormone receptor)
- MYO6 (myosin VI)
- KCNK5 (potassium two pore domain channel subfamily K member 5)
- ADCY6 (adenylate cyclase 6)
- RNASE10 (ribonuclease A family member 10 (inactive))
- SLC5A2 (solute carrier family 5 member 2)
- OXGR1 (oxoglutarate receptor 1)
- SMYD2 (SET and MYND domain containing 2)
- SLC26A3 (solute carrier family 26 member 3)
- BBS5 (Bardet-Biedl syndrome 5)
- ATP6V0A4 (ATPase H+ transporting V0 subunit a4)
- SLC12A3 (solute carrier family 12 member 3)
- BSND (barttin CLCNK type accessory subunit beta)
- TFCP2L1 (transcription factor CP2 like 1)
- CYP11B1 (cytochrome P450 family 11 subfamily B member 1)
- AKR1B1 (aldo-keto reductase family 1 member B)
- UMOD (uromodulin)
- UPK2 (uroplakin 2)
- SERF1A (small EDRK-rich factor 1A)
- C1orf198 (chromosome 1 open reading frame 198)
- WWOX (WW domain containing oxidoreductase)
- ACSBG2 (acyl-CoA synthetase bubblegum family member 2)
- DNASE2B (deoxyribonuclease 2 beta)
- ADGRB1 (adhesion G protein-coupled receptor B1)
- DNAJC19 (DnaJ heat shock protein family (Hsp40) member C19)
- SLCO1B3 (solute carrier organic anion transporter family member 1B3)
- SLC4A1 (solute carrier family 4 member 1 (Diego blood group))
- SLC4A11 (solute carrier family 4 member 11)
- CUL7 (cullin 7)
- AVPR2 (arginine vasopressin receptor 2)
- HSD11B2 (hydroxysteroid 11-beta dehydrogenase 2)
- STARD8 (StAR related lipid transfer domain containing 8)
- IFT20 (intraflagellar transport 20)
- USH1C (USH1 protein network component harmonin)
- SCNN1B (sodium channel epithelial 1 subunit beta)
- FHL1 (four and a half LIM domains 1)
- XYLB (xylulokinase)
- KCNJ16 (potassium inwardly rectifying channel subfamily J member 16)
- FARSA (phenylalanyl-tRNA synthetase subunit alpha)
- TGFB1 (transforming growth factor beta 1)
- DDOST (dolichyl-diphosphooligosaccharide--protein glycosyltransferase non-catalytic subunit)
- SLC12A1 (solute carrier family 12 member 1)
- ELMOD1 (ELMO domain containing 1)
- MTA1 (metastasis associated 1)
- DBN1 (drebrin 1)
- CBX6 (chromobox 6)
- DUSP4 (dual specificity phosphatase 4)
- CLDN7 (claudin 7)
- SIRT2 (sirtuin 2)
- SETMAR (SET and mariner transposase domain methyltransferase)
